Psilocybin
Homo sapiens, DSigDB

Evidence: text mining of abstracts

Genes named with it (2):
- DNASE1L3 (deoxyribonuclease 1L3): PMID 22111404, 23976938, 24377171, 24284475, 24155703, 23457892
- HTR2A (5-hydroxytryptamine receptor 2A): PMID 24048847, 23727882, 21126732, 22578254, 24904332, 21276828
